# histidine transport

Organism: Macaca mulatta
Source: Gene Ontology annotations
Aspect: biological process
Evidence codes: IBA biological aspect of ancestor; IEA electronic annotation

The directed movement of histidine, 2-amino-3-(1H-imidazol-4-yl)propanoic acid, into, out of or within a cell, or between cells, by means of some agent such as a transporter or pore.

Genes annotated directly (2):
- SLC38A3 (solute carrier family 38 member 3): involved in, IBA; IEA
- SLC15A4 (solute carrier family 15 member 4): involved in, IBA

Identifier: GO:0015817
Parent terms: is a basic amino acid transport
